Organism: Mus musculus
Source: miEAA, GO Annotations indirect mature

microRNAs (7):
- mmu-miR-129-5p
- mmu-miR-301b-3p
- mmu-miR-423-3p
- mmu-miR-124-3p
- mmu-miR-19b-3p
- mmu-let-7b-5p
- mmu-miR-883b-5p

microRNA set: activation of store-operated calcium channel activity (GO:0032237)
